OAF
Homo sapiens, miEAA, miRTarBase mature

microRNAs (9):
- hsa-miR-6868-3p
- hsa-miR-1237-3p
- hsa-miR-4448
- hsa-miR-6844
- hsa-miR-1248
- hsa-miR-6793-3p
- hsa-miR-9-5p
- hsa-miR-124-3p
- hsa-miR-6736-3p
